# atrioventricular valve formation

Organism: Homo sapiens
Source: Harmonizome dataset GO Biological Process Annotations 2015
Set type: biological process

The developmental process pertaining to the initial formation of the atrioventricular valve from unspecified parts. This process begins with the specific processes that contribute to the appearance of the discrete structure and ends when the structural rudiment is recognizable. (Gene Ontology, GO_0003190)

Genes (7):
- GATA4 (GATA binding protein 4)
- HEY1 (hes related family bHLH transcription factor with YRPW motif 1)
- HEY2 (hes related family bHLH transcription factor with YRPW motif 2)
- NOTCH1 (notch receptor 1)
- OLFM1 (olfactomedin 1)
- SMAD4 (SMAD family member 4)
- ZFPM1 (zinc finger protein, FOG family member 1)

Link: http://amigo.geneontology.org/amigo/term/GO:0003190
